exopeptidase activity
Arabidopsis thaliana, Gene Ontology annotations

Catalysis of the hydrolysis of a peptide bond not more than three residues from the N- or C-terminus of a polypeptide chain, in a reaction that requires a free N-terminal amino group, C-terminal carboxyl group or both.

Identifier: GO:0008238
Parent terms: is a peptidase activity
Child terms with annotated genes: aminopeptidase activity (20); carboxypeptidase activity (59); metalloexopeptidase activity (22); dipeptidyl-peptidase activity (2); dipeptidase activity (4); cysteine-type exopeptidase activity (1); serine-type exopeptidase activity (64)
Aspect: molecular function
Evidence codes: IDA direct assay; IEA electronic annotation

Genes annotated directly (4):
- LAP2 (Cytosol aminopeptidase family protein): enables, IEA
- LAP1 (Cytosol aminopeptidase family protein): enables, IEA
- AARE (acylaminoacyl-peptidase-like protein): enables, IDA PMID:36650210
- AT4G30910 (Cytosol aminopeptidase family protein): enables, IEA

Further genes annotated to more specific terms (89):
AMP1 APM1 APP1 AT1G09300 AT1G63770 AT1G67420 AT2G22960 AT2G24280 AT3G05350 AT3G28680 AT3G56540 AT4G07670 AT4G17830 AT4G22960 AT4G29490 AT4G36190 AT4G36195 AT5G04710 AT5G19740 AT5G20660 AT5G22860 AT5G22960 AT5G24260 AT5G51540 AT5G60160
AT5G65760 ATSBT5.2 BRS1 EDA2 MAP1A MAP1B MAP1C MAP1D MAP2A MAP2B NUDT3 PIP scpl1 scpl10 SCPL11 SCPL12 SCPL13 scpl14 SCPL15 scpl16 scpl17 scpl18 SCPL19 scpl2 scpl20
scpl21 scpl22 scpl23 scpl25 scpl26 SCPL27 scpl28 scpl29 scpl3 scpl30 scpl31 SCPL32 scpl33 SCPL34 scpl35 scpl36 scpl37 scpl38 scpl39 scpl4 scpl40 scpl41 scpl42 SCPL43 scpl44
SCPL45 scpl46 scpl47 scpl48 SCPL49 scpl5 scpl50 SCPL51 scpl6 SCPL7 SCPL9 SNG1 SOL1 TPP2
